Alcohol dehydrogenase, N-terminal
Saccharomyces cerevisiae, YeastEnrichr library InterPro Domains 2019

Set type: genes whose proteins contain a domain or belong to a family

Genes (15):
- ADH1 (alcohol dehydrogenase ADH1)
- ADH2 (alcohol dehydrogenase ADH2)
- ADH3 (alcohol dehydrogenase ADH3)
- ADH5 (alcohol dehydrogenase ADH5)
- ADH6 (NADP-dependent alcohol dehydrogenase)
- ADH7 (NADP-dependent alcohol dehydrogenase)
- AST1 (Ast1p)
- AST2 (Ast2p)
- BDH1 ((R,R)-butanediol dehydrogenase)
- BDH2 (putative dehydrogenase BDH2)
- SFA1 (bifunctional alcohol dehydrogenase/S-(hydroxymethyl)glutathione dehydrogenase)
- SOR1 (L-iditol 2-dehydrogenase SOR1)
- SOR2 (L-iditol 2-dehydrogenase SOR2)
- XYL2 (D-xylulose reductase XYL2)
- ZTA1 (NADPH:quinone reductase)
